Organism: Mus musculus
Source: miEAA, miRWalk GO mature

microRNAs (64):
mmu-miR-495-3p, mmu-miR-22-3p, mmu-miR-541-5p, mmu-miR-210-3p, mmu-miR-106b-5p, mmu-miR-122-5p, mmu-mir-10a, mmu-miR-324-3p, mmu-miR-34b-5p, mmu-miR-103-3p, mmu-miR-205-5p, mmu-miR-20a-5p, mmu-miR-140-5p, mmu-miR-124-3p, mmu-miR-93-5p, mmu-miR-206-3p, mmu-miR-30d-5p, mmu-miR-24-3p, mmu-miR-16-5p, mmu-miR-17-5p, mmu-miR-1a-3p, mmu-miR-19b-3p, mmu-miR-320-3p, mmu-miR-195a-5p, mmu-miR-9-5p,
mmu-miR-34c-5p, mmu-miR-15a-5p, mmu-miR-133a-3p, mmu-miR-29b-3p, mmu-miR-425-5p, mmu-miR-449a-5p, mmu-miR-223-3p, mmu-miR-297a-5p, mmu-miR-497a-5p, mmu-miR-132-3p, mmu-miR-362-5p, mmu-miR-34a-5p, mmu-miR-155-5p, mmu-miR-133a-5p, mmu-miR-301b-3p, mmu-miR-149-5p, mmu-miR-30a-5p, mmu-miR-7b-5p, mmu-miR-181a-5p, mmu-miR-134-5p, mmu-miR-503-5p, mmu-miR-136-5p, mmu-miR-212-3p, mmu-miR-125b-5p, mmu-miR-2861,
mmu-miR-26a-5p, mmu-miR-31-5p, mmu-let-7d-5p, mmu-miR-181a-1-3p, mmu-miR-30e-5p, mmu-miR-10a-5p, mmu-miR-340-5p, mmu-miR-199a-3p, mmu-miR-204-5p, mmu-mir-132, mmu-miR-146a-5p, mmu-miR-758-3p, mmu-let-7b-5p, mmu-miR-381-3p

microRNA set: GO0042493 response to drug
